Organism: Homo sapiens
Source: miEAA, TransmiR Transcription factors precursor

microRNAs (2):
hsa-mir-12136 hsa-mir-4485

microRNA set: TFAM
